PFOCR Pathway Figure Associations 2023
Organism: Homo sapiens
Source: Harmonizome

PMC2635670__F1: BAX, BID, FADD, FAS
  Apoptosis pathways: The extrinsic or death receptor pathway (left) is triggered by members of the death receptor superfamily such as Fas (Pathway Figure Optical Character Recognition, )
PMC3163574__F2: IFNG, IFNGR1, IFNGR2, JAK1, JAK2, STAT1
  Identification and Visualization of CD8+ T Cell Mediated IFNG Signaling in Target Cells during an Antiviral Immune Response in the Brain (Pathway Figure Optical Character Recognition, )
PMC3224136__F7: ATF3, ATF4, STC2
  Schematic pathway showing a possible role for STC2 in affecting the PERK signalling pathway (Pathway Figure Optical Character Recognition, )
PMC2596919__F2: IRS1, IRS2, PI3
  Obesity and Free Fatty Acids (FFA) (Pathway Figure Optical Character Recognition, )
PMC2556249__F2: GRB2, IRS1, PI3
  Insulin receptor signaling (Pathway Figure Optical Character Recognition, )
PMC155355__F7: FGA, RGL2, RGL3
  Model outlining the roles of GAI/RGA-like GA-signaling components in the plant life cycle (Pathway Figure Optical Character Recognition, )
PMC3188673__F5: APC, DKK1, GSK3B
  Vitamin D Metabolism and Function in the Skin (Pathway Figure Optical Character Recognition, )
PMC195990__F5: FGF10, HIP1, SHH
  A model of Hip1's role in lung branching morphogenesis (Pathway Figure Optical Character Recognition, )
PMC2724047__F6: EGFR, PDK1, SRC
  Activation of the Akt (insulin signaling pathway) and FXR by bile acids in hepatocytes (Pathway Figure Optical Character Recognition, )
PMC2756670__F4: ABCB11, ABCB4, ABCG8, ESR1
  The proposed model underlying the potential lithogenic mechanisms of estrogen through the estrogen receptor 1 (ESR1) pathway in the liver (Pathway Figure Optical Character Recognition, )
PMC1782589__F3: IL22, IRS2, STAT1
  IL-10, IL-22 and IL-22 receptor signalling (Pathway Figure Optical Character Recognition, )
PMC2941735__F2: EGF, EGFR, PDK1, PTEN, TGFA
  Targeting Non-Homologous End-Joining Through Epidermal Growth Factor Receptor Inhibition: Rationale and Strategies for Radiosensitization (Pathway Figure Optical Character Recognition, )
PMC2809919__F2: FOXF1, GLI2, GLI3, SHH, SMO
  Epithelial-mesenchymal interactions mediated by the Sonic Hedgehog pathway in the gut (Pathway Figure Optical Character Recognition, )
PMC1782589__F2: CD14, EGR1, GSK3B, LYN, MAPKAPK2, RAF1
  Signalling cascades of the LPS pathway and reported sites of IL-10 intervention (Pathway Figure Optical Character Recognition, )
PMC2567408__F8: FRS2, FYN, SHE
  NCAM upregulation leads to a functional switch (Pathway Figure Optical Character Recognition, )
PMC3149764__F3: IFNG, LIF, OSM, PRL
  Emerging roles of JAK-STAT signaling pathways in adipocytes (Pathway Figure Optical Character Recognition, )
PMC2593123__F1: LEFTY1, LEFTY2, NODAL
  A simplified schematic of the core left-right signaling pathway in the e8.5 (6 somite) mouse embryo (Pathway Figure Optical Character Recognition, )
PMC1380241__F1: COQ2, COQ3, COQ5, COQ6, COQ7
  CoQ10biosynthetic pathway with eight known biosynthetic enzymes denoted as COQ1-COQ8 (Pathway Figure Optical Character Recognition, )
PMC2639747__F2: BCL2, GADD45A, GADD45B, MTOR
  Smad3 in TGFB-mediated proapoptotic transcriptional responses (Pathway Figure Optical Character Recognition, )
PMC3001555__F1: CD2, PC, TF
  Representation of the transduction pathway involved in Cd signaling (Pathway Figure Optical Character Recognition, )
PMC2759143__F3: MTOR, REL, RELA
  Different signaling pathway mediated by A3(IV)NC1 (Pathway Figure Optical Character Recognition, )
PMC3154472__F1: ALAD, CPOX, FECH, PPOX, UROD, UROS
  Identification and Phylogenetic Analysis of Heme Synthesis Genes in Trypanosomatids and Their Bacterial Endosymbionts (Pathway Figure Optical Character Recognition, )
PMC1874671__F2: CDK4, CDK6, CDKN2A, MDM2
  Genomic organization of the CDKN2A locus and description of involvement of its transcripts (p16INK4a and p14ARF) in the Rb and p53 pathways (Pathway Figure Optical Character Recognition, )
PMC3209802__F1: ATM, MDC1, RNF8
  Assembly of checkpoint and repair machineries at DNA damage sites (Pathway Figure Optical Character Recognition, )
PMC2435243__F9: C3, CCN2, CDC42, LPA, RHO, SMAD3
  Several signaling pathways work together in the TGFB1-induced expression of CCN2/CTGF in primary human gingival fibroblasts (Pathway Figure Optical Character Recognition, )
PMC2820587__F3: AURKA, BAX, CCND1, CLDN1, MDM2
  AURKA interactions (Pathway Figure Optical Character Recognition, )
PMC2631405__F1: FOXO1, IGF1, PDK1, PTEN
  Role of the GH/IGF-1 axis in lifespan and healthspan: lessons from animal models (Pathway Figure Optical Character Recognition, )
PMC3013516__F8: SMAD2, SMAD3, TGFB1
  The interaction between cPLA2A and TGFBsignaling pathways in hepatic cells (Pathway Figure Optical Character Recognition, )
PMC2917906__F1: ADAMTS5, BMAL1, MMP13, MMP3, RELA, RUNX2
  HIF-1A and HIF-2A have different functions in the cartilage (Pathway Figure Optical Character Recognition, )
PMC2547491__F1: EGFR, IL6, JAK1, JAK2, STAT3
  IL-6 signaling and therapeutic targets in CCA (Pathway Figure Optical Character Recognition, )
